GOMF_AP_2_ADAPTOR_COMPLEX_BINDING
Homo sapiens, MSigDB 2026.2.Hs, GO molecular function

AP-2 adaptor complex binding

Exact source: GO:0035612

Members (8):
- AAK1 (AP2 associated kinase 1)
- HIP1 (huntingtin interacting protein 1)
- FCHO1 (FCH and mu domain containing endocytic adaptor 1)
- BMP2K (BMP2 inducible kinase)
- LDLRAP1 (low density lipoprotein receptor adaptor protein 1)
- SIDT2 (SID1 transmembrane family member 2)
- LMBRD1 (LMBR1 domain containing 1)
- TBC1D5 (TBC1 domain family member 5)
